Transcription factor: TEAD4 (TEA domain transcription factor 4)
Species: Homo sapiens
Database: ChEA3 tissue library, prostate
Content: genes co-expressed with the factor in samples of this tissue

Co-expressed genes (300):
UCK2, PSMC3, TRMT61A, CDT1, RFC2, NSUN5, GRWD1, FANCA, MYO19, NLE1, AURKB, NABP2, METTL1, MCM5, ORAI1, RAD51, NTMT1, NELFE, ZNF689, MRM1, RITA1, TBL3, GRK6, SLC25A19, POC1A,
PFAS, RRP1, TEDC1, RANGAP1, PGP, RPUSD1, ATG4D, EMC8, ELP5, PKMYT1, PA2G4, WRAP53, ESS2, SURF2, THAP7, SLX9, RPP25, MRGBP, NR2C2AP, TIMM22, IMP4, EME1, ARHGEF39, NUTF2, TYSND1,
SLC27A4, MRPS12, TRAF2, URM1, PPCDC, DNMT1, CTU2, NCLN, FDX2, ENTR1, VRK1, AURKA, DHX33, DDX54, PRPF4, ESPL1, ZNRD2, HOXC8, PLK1, NOC4L, PSMC5, WDR5, POP7, LYAR, MRPS7,
ARPC5L, TUFM, BYSL, KIF18B, PPM1G, SHCBP1, PRC1, KIFC1, PPP2R5D, SFXN4, GEMIN7, EFTUD2, DRG1, TIMM10, CCNF, BIRC5, E2F1, FANCG, MRPL4, MYBL2, RALY, CDC6, MRPL2, MRPS11, NCAPD2,
ECE2, UQCC3, PNP, DNLZ, CDC45, RNASEH1, SSRP1, CBARP, RFWD3, PYCR3, POLD1, CDC20, LMNB2, GTSE1, YDJC, EEF2KMT, TRIP13, RFC5, NME1, MRPL11, DDX39A, ABCF1, PPAN, ALYREF, ALKBH4,
PDCD11, RANBP1, UBE2S, RTN4R, CDCA4, RPP38, PRMT2IP, PGAM5, PRICKLE3, GADD45GIP1, CCDC137, RAE1, MARS1, COMTD1, NAA10, CLN6, TK1, KIF4A, EXOSC2, CDK16, MPV17L2, ABCF2, DDX56, PAQR4, TOMM40,
THAP11, MRPL52, TACC3, MCM2, EXOSC9, CARM1, MED16, U47924.6, LSM4, SPC24, ADISSP, BOLA2, FEN1, CINP, NDUFS6, SLC2A6, SAC3D1, TSR1, RPUSD2, SLC37A4, FTSJ1, UHRF1, CDCA2, DUS3L, GINS2,
RUVBL2, RCCD1, TCOF1, TIMM50, TIMM13, SNX8, TIMM29, E2F8, CCNA2, EIF5A, HAUS7, MALSU1, FIBP, MEA1, RP11-561B11.2, THOP1, NUP88, KIF23, GRPEL1, JMJD4, CDC25C, NOP2, DYNC2I2, TPX2, COIL,
HSPBP1, TEDC2, RPP30, ZNF48, MCM7, CENPM, FBL, CHAF1A, TCF19, SLC19A1, TYMS, KIF20A, WDR62, TRMT2A, SPOUT1, SUV39H1, HASPIN, NOL6, CCNB1, MCM10, PLIN3, TMEM11, CISD3, FASTKD4, COPS6,
RPS26, TIMM44, SAMD1, CDC25A, PELP1, DHX37, PTBP1, ST6GALNAC4, RPA3, HROB, RMI2, TUBA1C, APEX2, FANCE, ASL, ZNF696, STOML2, POLA2, POLG, DNAJB12, MCAT, WDR18, DNAAF5, NUP188, DTYMK,
ANAPC7, VARS1, APRT, CTU1, MRM2, FANCI, NAT10, BID, PMPCA, PSMA7, TACO1, IRAK1, NAIF1, MTHFD1, HAUS5, HJURP, TNFRSF10A, SNRPB, CCT5, MTFP1, RCE1, TWNK, RACGAP1, SF3B2, UBE2C,
MRPL21, CKAP2L, POLR3K, GTF3C5, AP2S1, ZFPM1, DCAF15, CCNB2, LRFN4, PIMREG, GAL, TMEM223, ZMYND19, DDX28, HSD17B10, HOXC9, CENPK, JOSD2, NUDC, MRM3, PSMG1, NMT1, CEP55, PTRH1, CIAPIN1
